Organism: Homo sapiens
Source: miEAA, miRPathDB GO Biological process mature

microRNAs (29):
hsa-miR-1-3p, hsa-miR-101-3p, hsa-miR-106a-5p, hsa-miR-10b-5p, hsa-miR-126-3p, hsa-miR-1296-5p, hsa-miR-130a-3p, hsa-miR-141-3p, hsa-miR-148a-3p, hsa-miR-183-5p, hsa-miR-199a-3p, hsa-miR-199a-5p, hsa-miR-200a-3p, hsa-miR-200c-3p, hsa-miR-21-5p, hsa-miR-2110, hsa-miR-218-5p, hsa-miR-221-3p, hsa-miR-223-3p, hsa-miR-26a-5p, hsa-miR-30a-5p, hsa-miR-342-5p, hsa-miR-34a-3p, hsa-miR-34a-5p, hsa-miR-378a-3p,
hsa-miR-4761-3p, hsa-miR-615-3p, hsa-miR-668-3p, hsa-miR-744-5p

microRNA set: positive regulation of chromosome organization
